Organism: Homo sapiens
Source: GeneSigDB
Tissue: Lung
Study organism: Human
Platform: affy_HG-U95A
Source paper: PMID 16935118, Table11

Genes (38):
- RHOA (ras homolog family member A)
- CLDN4 (claudin 4)
- ALDH2 (aldehyde dehydrogenase 2 family member)
- TP63 (tumor protein p63)
- STXBP1 (syntaxin binding protein 1)
- FCN3 (ficolin 3)
- SOX2 (SRY-box transcription factor 2)
- MFAP4 (microfibril associated protein 4)
- TMSB15A (thymosin beta 15A)
- TAGLN3 (transgelin 3)
- CLDN18 (claudin 18)
- AGER (advanced glycosylation end-product specific receptor)
- IFI27 (interferon alpha inducible protein 27)
- CRY2 (cryptochrome circadian regulator 2)
- HLA-DMA (major histocompatibility complex, class II, DM alpha)
- NKX2-1 (NK2 homeobox 1)
- PTPRN (protein tyrosine phosphatase receptor type N)
- CAPN1 (calpain 1)
- UBE2C (ubiquitin conjugating enzyme E2 C)
- IL32 (interleukin 32)
- DPYSL2 (dihydropyrimidinase like 2)
- CEACAM6 (CEA cell adhesion molecule 6)
- DLK1 (delta like non-canonical Notch ligand 1)
- MUC1 (mucin 1, cell surface associated)
- DIRAS3 (DIRAS family GTPase 3)
- CHGB (chromogranin B)
- STK17B (serine/threonine kinase 17b)
- KRT5 (keratin 5)
- CCND1 (cyclin D1)
- SCG2 (secretogranin II)
- SSR4 (signal sequence receptor subunit 4)
- JUN (Jun proto-oncogene, AP-1 transcription factor subunit)
- PSMA3 (proteasome 20S subunit alpha 3)
- KRT6C (keratin 6C)
- PRDX2 (peroxiredoxin 2)
- PHLDA2 (pleckstrin homology like domain family A member 2)
- CACNA2D2 (calcium voltage-gated channel auxiliary subunit alpha2delta 2)
- PTTG1 (PTTG1 regulator of sister chromatid separation, securin)

Signature: Lung_Gordon06_38genes
Table 1. Lung nodule diagnostic genes; eight chosen for further study for each tissue type  four genes expressed at relatively higher levels in a single tissue type  and four genes expressed at relatively higher levels in an equal number of all other tissue types combined
